Morphine Metabolism Pathway
Homo sapiens, SMPDB, Enrichment Map gene sets

Identifier: SMP0000622

Genes (17):
DNAJB11, ERP29, HSP90B1, HSPA5, HYOU1, OPRM1, PDIA2, PDIA4, PDIA6, PPIB, SDF2L1, UGT1A1, UGT1A3, UGT1A8, UGT2B15, UGT2B4, UGT2B7
